Haloferax volcanii DS2: curated Gene Ontology annotations
Source: UniProt-GOA
Evidence codes: EXP inferred from experiment; IC inferred by curator; IDA direct assay; IEP expression pattern; IMP mutant phenotype; IPI physical interaction; ISS sequence or structural similarity; NAS non-traceable author statement

cell division site (cellular component, GO:0032153)
- ftsZ2 (Cell division protein FtsZ 2): located in, IC PMID:33903747
- sepF (Cell division protein SepF): located in, IDA PMID:34103513
- ftsZ1 (Cell division protein FtsZ 1): located in, IC PMID:33903747

cytoplasm (cellular component, GO:0005737)
- ftsZ2: located in, EXP PMID:34103513; located in, EXP PMID:33903747
- cas6 (CRISPR-associated endoribonuclease Cas6): located in, EXP PMID:24459147
- sepF: located in, IDA PMID:34103513
- cas8b (CRISPR-associated protein Cas8b): located in, EXP PMID:24459147
- glnA (Glutamine synthetase): located in, ISS
- cas7 (CRISPR-associated protein Cas7): located in, EXP PMID:24459147
- cetZ1 (Tubulin-like protein CetZ1): located in, EXP PMID:25533961
- ftsZ1: located in, EXP PMID:33903747; located in, EXP PMID:8858586; located in, EXP PMID:34103513
- volA (Volactin): located in, EXP PMID:38360755

cytoplasmic side of membrane (cellular component, GO:0098562)
- ftsZ2: located in, IDA PMID:33903747; located in, IDA PMID:34103513
- ftsZ1: located in, IDA PMID:34103513; located in, IDA PMID:33903747; located in, IDA PMID:8858586

extracellular region (cellular component, GO:0005576)
- HVO_0405 (Probable cell surface fusion protein HVO_0405): located in, EXP PMID:28069824

plasma membrane (cellular component, GO:0005886)
- csg (Cell surface glycoprotein): located in, EXP PMID:1569073; located in, EXP PMID:2123862
- aglS (Dolichol phosphate-mannose mannosyltransferase): part of, IDA PMID:23086206
- aglG (Glucosyl-dolichyl phosphate glucuronosyltransferase): located in, EXP PMID:28809486
- HVO_0405: located in, EXP PMID:28069824

proteasome core complex, alpha-subunit complex (cellular component, GO:0019773)
- psmA2 (Proteasome subunit alpha 2): part of, IDA PMID:10482525; part of, IDA PMID:12486053
- psmA1 (Proteasome subunit alpha 1): part of, IDA PMID:12486053; part of, IDA PMID:10482525

proteasome core complex, beta-subunit complex (cellular component, GO:0019774)
- psmB (Proteasome subunit beta): part of, IDA PMID:10482525; part of, IDA PMID:12486053

L-arabinose catabolic process (biological process, GO:0019572)
- xacB (L-arabinose 1-dehydrogenase (NAD(P)(+))): involved in, IMP PMID:23949136

S-layer organization (biological process, GO:0045232)
- aglB (Dolichyl-monophosphooligosaccharide--protein glycotransferase AglB): involved in, IDA PMID:17996897

archaeal-type flagellum-dependent cell motility (biological process, GO:0097590)
- rps21a (Small ribosomal subunit protein aS21): involved in, IMP PMID:32905660

archaeosine-tRNA biosynthetic process (biological process, GO:0002927)
- mptA (GTP cyclohydrolase MptA): involved in, IMP PMID:18931107; involved in, IMP PMID:19478918

cell division (biological process, GO:0051301)
- ftsZ2: involved in, IMP PMID:33903747
- sepF: involved in, IMP PMID:34103513
- ftsZ1: involved in, IMP PMID:33903747

cell swimming (biological process, GO:0071975)
- HVO_2248 (Uncharacterized motility-related protein HVO_2248): involved in, IMP PMID:33396553

cellular response to dimethyl sulfoxide (biological process, GO:1904620)
- dmsR (Dimethyl sulfoxide reductase transcriptional activator): involved in, IEP PMID:26507955

cellular response to nitrate (biological process, GO:0071249)
- narO (Transcriptional regulator NarO): involved in, IEP PMID:26787768

contractile ring contraction (biological process, GO:0036213)
- ftsZ2: involved in, IMP PMID:33903747

folic acid biosynthetic process (biological process, GO:0046656)
- mptA: involved in, IMP PMID:18931107; involved in, IMP PMID:19478918

fructose metabolic process (biological process, GO:0006000)
- khk (Ketohexokinase): involved in, IDA PMID:38587824

glyoxylate cycle (biological process, GO:0006097)
- aceA (Isocitrate lyase): involved in, IDA PMID:11513957
- aceB (Malate synthase): involved in, IDA PMID:9738442

maintenance of CRISPR repeat elements (biological process, GO:0043571)
- cas5 (CRISPR-associated protein Cas5): involved in, IMP PMID:24459147

positive regulation of DNA-templated transcription (biological process, GO:0045893)
- dmsR: involved in, IMP PMID:26507955
- narO: involved in, IMP PMID:26787768

positive regulation of transcription by RNA polymerase II (biological process, GO:0045944)
- dmsR: involved in, IC PMID:26507955

proteasomal protein catabolic process (biological process, GO:0010498)
- psmB: involved in, IDA PMID:10482525; involved in, IDA PMID:12486053
- psmA2: involved in, IDA PMID:10482525; involved in, IDA PMID:12486053
- psmA1: involved in, IDA PMID:12486053; involved in, IDA PMID:10482525

protein modification by small protein conjugation (biological process, GO:0032446)
- samp2 (Small archaeal modifier protein 2): involved in, IDA PMID:20054389
- samp1 (Small archaeal modifier protein 1): involved in, IDA PMID:20054389

regulation of DNA-templated transcription (biological process, GO:0006355)
- HVO_1357 (Putative transcriptional regulator HVO_1357): involved in, NAS PMID:33396553

regulation of cell motility (biological process, GO:2000145)
- HVO_1357: involved in, IMP PMID:33396553

regulation of cell shape (biological process, GO:0008360)
- ftsZ1: involved in, IMP PMID:33903747

response to decreased oxygen levels (biological process, GO:0036293)
- dmsR: involved in, IEP PMID:26507955

response to heat (biological process, GO:0009408)
- ncsA (tRNA 2-thiolation protein NcsA): involved in, IMP PMID:24906001

single-species surface biofilm formation (biological process, GO:0090606)
- rps21a: involved in, IMP PMID:32905660

tRNA methylation (biological process, GO:0030488)
- trmY (tRNA (pseudouridine(54)-N(1))-methyltransferase): involved in, IMP PMID:22274954; involved in, IMP PMID:22274953

tRNA wobble base 5-methoxycarbonylmethyl-2-thiouridinylation (biological process, GO:0002926)
- ncsA: involved in, IMP PMID:24906001

tRNA wobble position uridine thiolation (biological process, GO:0002143)
- ncsA: involved in, IMP PMID:24906001

thiamine biosynthetic process (biological process, GO:0009228)
- thi4 (Thiamine thiazole synthase): involved in, IMP PMID:25348237

thiamine diphosphate biosynthetic process (biological process, GO:0009229)
- thi4: involved in, IMP PMID:25348237

thiazole biosynthetic process (biological process, GO:0052837)
- thi4: involved in, IMP PMID:25348237

1-phosphofructokinase activity (molecular function, GO:0008662)
- pfkB (1-phosphofructokinase): enables, EXP PMID:22493022

2,5-dioxovalerate dehydrogenase (NADP+) activity (molecular function, GO:0047533)
- xacF (Alpha-ketoglutarate semialdehyde dehydrogenase): enables, EXP PMID:19584053

2-dehydro-3-deoxygalactonokinase activity (molecular function, GO:0008671)
- kdgK1 (2-dehydro-3-deoxygluconokinase/2-dehydro-3-deoxygalactonokinase): enables, EXP PMID:25287957
- kdgK2 (2-dehydro-3-deoxygalactonokinase): enables, EXP PMID:25287957

2-dehydro-3-deoxygluconokinase activity (molecular function, GO:0008673)
- kdgK1: enables, EXP PMID:25287957

ABC-type D-xylose transporter activity (molecular function, GO:0015614)
- xacK (Xylose/arabinose import ATP-binding protein XacK): enables, EXP PMID:31089701
- xacJ (Xylose/arabinose import ATP-binding protein XacJ): enables, EXP PMID:31089701

ABC-type L-arabinose transporter activity (molecular function, GO:0015612)
- xacK: enables, EXP PMID:31089701
- xacJ: enables, EXP PMID:31089701

ATP hydrolysis activity (molecular function, GO:0016887)
- pan1 (Proteasome-activating nucleotidase 1): enables, EXP PMID:24343376

CCA tRNA nucleotidyltransferase activity (molecular function, GO:0004810)
- ncsA: enables, IMP PMID:24906001

DNA ligase (NAD+) activity (molecular function, GO:0003911)
- ligN (DNA ligase): enables, EXP PMID:17132163

DNA-binding transcription factor activity (molecular function, GO:0003700)
- dmsR: enables, IC PMID:26507955

GTP binding (molecular function, GO:0005525)
- ftsZ1: enables, IDA PMID:8858586

GTPase activity (molecular function, GO:0003924)
- ftsZ1: enables, IDA PMID:8858586

L-arabinonolactonase activity (molecular function, GO:0050021)
- xacC (Pentonolactonase XacC): enables, EXP PMID:28854683

L-arabinose 1-dehydrogenase (NAD+) activity (molecular function, GO:0050022)
- xacB: enables, EXP PMID:23949136

L-malate dehydrogenase (NAD+) activity (molecular function, GO:0030060)
- mdh (Malate dehydrogenase): enables, ISS

archaeosine synthase activity (molecular function, GO:0002948)
- arcS (Archaeosine synthase): enables, ISS

cysteine-dependent adenosine diphosphate thiazole synthase activity (molecular function, GO:0160205)
- thi4: enables, ISS

diadenylate cyclase activity (molecular function, GO:0106408)
- dacZ (Diadenylate cyclase): enables, EXP PMID:30884174

dihydrofolate reductase activity (molecular function, GO:0004146)
- hdrA (Dihydrofolate reductase HdrA): enables, EXP PMID:2509470

dolichyl-phosphate-mannose-protein mannosyltransferase activity (molecular function, GO:0004169)
- aglS: enables, IDA PMID:23086206

endopeptidase activity (molecular function, GO:0004175)
- psmB: enables, IDA PMID:12486053; enables, IDA PMID:10482525
- psmA2: enables, IDA PMID:12486053; enables, IDA PMID:10482525
- psmA1: enables, IDA PMID:10482525; enables, IDA PMID:12486053

enzyme binding (molecular function, GO:0019899)
- ncsA: enables, IPI with UniProtKB:D4GSF3 PMID:24906001

ferrous iron binding (molecular function, GO:0008198)
- thi4: enables, ISS

glutamine synthetase activity (molecular function, GO:0004356)
- glnA: enables, ISS

glycosyltransferase activity (molecular function, GO:0016757)
- aglB: enables, IDA PMID:21091511

homoserine O-acetyltransferase activity (molecular function, GO:0004414)
- metXA (Homoserine O-acetyltransferase): enables, EXP PMID:28581482

identical protein binding (molecular function, GO:0042802)
- sepF: enables, IDA PMID:34103513
- khk: enables, IDA PMID:38587824

inorganic diphosphate phosphatase activity (molecular function, GO:0004427)
- ipp (Inorganic pyrophosphatase): enables, IDA PMID:26546423

isocitrate dehydrogenase (NADP+) activity (molecular function, GO:0004450)
- icd (Isocitrate dehydrogenase [NADP]): enables, EXP PMID:8593959; enables, EXP PMID:12007799

isocitrate lyase activity (molecular function, GO:0004451)
- aceA: enables, IDA PMID:9738442

ketohexokinase activity (molecular function, GO:0004454)
- khk: enables, IDA PMID:38587824

magnesium ion binding (molecular function, GO:0000287)
- ipp: enables, IDA PMID:26546423

malate synthase activity (molecular function, GO:0004474)
- aceB: enables, IDA PMID:9738442

metal ion binding (molecular function, GO:0046872)
- aceB: enables, IDA PMID:21569248

oxidoreductase activity, acting on the CH-OH group of donors, NAD or NADP as acceptor (molecular function, GO:0016616)
- xacB: enables, IDA PMID:23949136

peptide chain release factor N(5)-glutamine methyltransferase activity (molecular function, GO:0102559)
- mtq2 (Release factor glutamine methyltransferase Mtq2): enables, EXP PMID:30010922

phosphoenolpyruvate-protein phosphotransferase activity (molecular function, GO:0008965)
- ptsI (Phosphoenolpyruvate-protein phosphotransferase): enables, ISS

protein binding (molecular function, GO:0005515)
- ubaA (SAMP-activating enzyme E1): enables, IPI with UniProtKB:D4GSH6 PMID:24906001
- ftsZ2: enables, IPI with UniProtKB:D4H018 PMID:34103513
- samp2: enables, IPI with UniProtKB:D4GSH6 PMID:24906001
- pan1: enables, IPI with UniProtKB:D4GSH6 PMID:24906001
- sepF: enables, IPI with UniProtKB:D4GSH7 PMID:34103513
- ncsA: enables, IPI with UniProtKB:D4GZE7 PMID:24906001; enables, IPI with UniProtKB:D4GUJ7 PMID:24906001

protein homodimerization activity (molecular function, GO:0042803)
- sepF: enables, IDA PMID:34103513
- khk: enables, IDA PMID:38587824

protein tag activity (molecular function, GO:0031386)
- samp2: enables, IDA PMID:20054389
- samp1: enables, IDA PMID:20054389

ribonuclease P activity (molecular function, GO:0004526)
- HVO_1114 (RNA-free ribonuclease P): enables, EXP PMID:31283101

sulfurtransferase activity (molecular function, GO:0016783)
- ncsA: enables, IMP PMID:24906001

tRNA (5-carboxymethyluridine(34)-5-O)-methyltransferase activity (molecular function, GO:0106335)
- trm9 (tRNA (carboxymethyluridine(34)-5-O)-methyltransferase): enables, EXP PMID:30010922

tRNA methyltransferase activity (molecular function, GO:0008175)
- trmY: enables, IMP PMID:22274954; enables, IMP PMID:22274953

ubiquitin-like modifier activating enzyme activity (molecular function, GO:0008641)
- ubaA: enables, IMP PMID:21368171; enables, IMP PMID:24097257; enables, IMP PMID:24906001

xylonate dehydratase activity (molecular function, GO:0050401)
- xacD (D-xylonate dehydratase): enables, EXP PMID:19584053

xylono-1,4-lactonase activity (molecular function, GO:0050402)
- xacC: enables, EXP PMID:28854683

zinc ion binding (molecular function, GO:0008270)
- rps21a: enables, IDA PMID:32905660
